# response to glucoside

Organism: Homo sapiens
Source: Gene Ontology annotations
Aspect: biological process
Evidence codes: IEA electronic annotation

Any process that results in a change in state or activity of a cell or an organism (in terms of movement, secretion, enzyme production, gene expression, etc.) as a result of a glucoside stimulus.

Genes annotated directly (1):
- RAD51 (RAD51 recombinase): involved in, IEA

Identifier: GO:1904631
Synonyms: response to glucosides
Parent terms: is a response to glycoside
